GO term: oligopeptide transport
Species: Schizosaccharomyces pombe
Database: Gene Ontology annotations
Description: The directed movement of oligopeptides into, out of or within a cell, or between cells, by means of some agent such as a transporter or pore. Oligopeptides are molecules that contain a small number (2 to 20) of amino-acid residues connected by peptide linkages.
Identifier: GO:0006857
Parent terms: is a peptide transport; is a nitrogen compound transport
Child terms with annotated genes: oligopeptide transmembrane transport (10); dipeptide transport (1); tripeptide transport (6)
Aspect: biological process
Evidence codes: IEA electronic annotation

Genes annotated directly (1):
- ptr2 (PTR family peptide transporter): involved in, IEA

Further genes annotated to more specific terms (9):
- isp4 (plasma membrane OPT oligopeptide transmembrane transporter family Isp4)
- hmt1 (vacuolar phytochelatin and glutathione S-conjugate ABC family transmembrane transporter Hmt1)
- mam1 (M-factor transmembrane transporter Mam1)
- abc4 (vacuolar phytochelatin and glutathione S-conjugate ABC family transmembrane transporter Abc4)
- abc2 (ATP-binding cassette glutathione S-conjugate transporter Abc2)
- pgt1 (plasma membrane glutathione transmembrane transporter Pgt1)
- mtm1 (Mn(2+) ion transporter)
- mdl1 (peptide-transporting ATPase)
- opt3 (OPT oligopeptide transporter family protein)
